Set: NADPH regeneration
Species: Homo sapiens
Database: Harmonizome dataset GO Biological Process Annotations 2025
Description: A metabolic process that generates a pool of NADPH by the reduction of NADP+. (Gene Ontology, GO_0006740)
Link: http://amigo.geneontology.org/amigo/term/GO:0006740
Set type: biological process
Association: gene-biological process associations from curated gene annotations
Measurement: association by literature curation

Genes (13):
- SHPK (sedoheptulokinase)
- TKT (transketolase)
- DERA (deoxyribose-phosphate aldolase)
- RPE (ribulose-5-phosphate-3-epimerase)
- NNT (nicotinamide nucleotide transhydrogenase)
- UBL4A (ubiquitin like 4A)
- RPIA (ribose 5-phosphate isomerase A)
- RBKS (ribokinase)
- PHGDH (phosphoglycerate dehydrogenase)
- H6PD (hexose-6-phosphate dehydrogenase/glucose 1-dehydrogenase)
- ALDH1L1 (aldehyde dehydrogenase 1 family member L1)
- PGLS (6-phosphogluconolactonase)
- ALDH1L2 (aldehyde dehydrogenase 1 family member L2)
